Structure: bulboventricular groove
Species: Mus musculus
Database: Alliance of Genome Resources curated wild-type expression
Identifier: EMAPA:16693
Parent terms: part of heart
Aspect: anatomical structure

Genes expressed here (4):
- Podxl (podocalyxin-like): (TS15, immunohistochemistry) PMID:15701716
- Fgf9 (fibroblast growth factor 9): (TS17, RNA in situ) PMID:10474167
- Gsc (goosecoid homeobox): (TS17, RNA in situ) PMID:10330498
- Hspg2 (perlecan (heparan sulfate proteoglycan 2)): (TS17, RNA in situ) PMID:9337134
